GO term: regulation of lipid metabolic process
Species: Arabidopsis thaliana
Database: Gene Ontology annotations
Description: Any process that modulates the frequency, rate or extent of the chemical reactions and pathways involving lipids.
Identifier: GO:0019216
Synonyms: regulation of lipid metabolism
Parent terms: is a regulation of primary metabolic process
Regulates: regulates lipid metabolic process
Child terms with annotated genes: regulation of fatty acid metabolic process (31); regulation of steroid metabolic process (7); regulation of isoprenoid metabolic process (36); negative regulation of lipid metabolic process (13); positive regulation of lipid metabolic process (35); regulation of lipid biosynthetic process (80); regulation of lipid catabolic process (11); regulation of triglyceride metabolic process (5); regulation of phospholipid metabolic process (5)
Aspect: biological process
Evidence codes: IGI genetic interaction; IMP mutant phenotype

Genes annotated directly (6):
- PLDGAMMA2 (phospholipase D gamma 2): acts upstream of or within, IMP PMID:22163277
- AT3G07700 (Protein kinase superfamily protein): acts upstream of or within, IMP PMID:25809944
- PLDGAMMA1 (phospholipase D gamma 1): acts upstream of or within, IMP PMID:22163277
- AT1G54280 (ATPase E1-E2 type family protein / haloacid dehalogenase-like hydrolase family protein): acts upstream of or within, IGI with AT3G13900 PMID:25954280
- AT3G13900 (ATPase E1-E2 type family protein / haloacid dehalogenase-like hydrolase family protein): acts upstream of or within, IGI with AT1G54280 PMID:25954280
- ATH13 (ABC2 homolog 13): acts upstream of or within, IMP PMID:25809944

Further genes annotated to more specific terms (97):
- ABA2 (NAD(P)-binding Rossmann-fold superfamily protein)
- ABCA9 (ABC2 homolog 11)
- ABCG27 (ABC transporter G family member 27)
- ABI4 (Integrase-type DNA-binding superfamily protein)
- ACDO1 (Protein kinase superfamily protein)
- ADAP (ARIA-interacting double AP2 domain protein)
- ASG2 (transducin family protein / WD-40 repeat family protein)
- AT1G06515 (transmembrane protein, putative (DUF3317))
- AT1G11660 (heat shock protein 70 (Hsp 70) family protein)
- AT1G13460 (Protein phosphatase 2A regulatory B subunit family protein)
- AT1G13930 (oleosin-B3-like protein)
- AT1G22190 (Integrase-type DNA-binding superfamily protein)
- AT1G36060 (Integrase-type DNA-binding superfamily protein)
- AT1G42470 (Patched family protein)
- AT1G60995 (S3 self-incompatibility locus-linked pollen protein)
- AT1G65690 (Late embryogenesis abundant (LEA) hydroxyproline-rich glycoprotein family)
- AT1G76630 (Tetratricopeptide repeat (TPR)-like superfamily protein)
- AT2G27310 (F-box family protein)
- AT2G30942 (transmembrane protein, putative (DUF3317))
- AT2G38550 (Transmembrane proteins 14C)
- AT3G04590 (AT hook motif DNA-binding family protein)
- AT3G44326 (F-box family protein)
- AT3G46960 (RNA helicase, ATP-dependent, SK12/DOB1 protein)
- AT3G56130 (biotin/lipoyl attachment domain-containing protein)
- AT4G19045 (Mob1/phocein family protein)
- AT4G38350 (Patched family protein)
- AT5G04760 (Duplicated homeodomain-like superfamily protein)
- AT5G05280 (RING/U-box superfamily protein)
- AT5G06130 (chaperone protein dnaJ-like protein)
- AT5G08520 (Duplicated homeodomain-like superfamily protein)
- AT5G20440 (Mob1/phocein family protein)
- AT5G61590 (Integrase-type DNA-binding superfamily protein)
- AT5G61670 (orange protein)
- ATE1
- ATE2 (arginine-tRNA protein transferase 2)
- ATH1 (homeobox protein ATH1)
- BDG1 (alpha/beta-Hydrolases superfamily protein)
- BEN1 (NAD(P)-binding Rossmann-fold superfamily protein)
- bHLH093 (beta HLH protein 93)
- BIA1 (HXXXD-type acyl-transferase family protein)
- BIK1 (botrytis-induced kinase1)
- BKI1 (BRI1 kinase inhibitor 1)
- BPG2 (P-loop containing nucleoside triphosphate hydrolases superfamily protein)
- CER9 (RING/U-box superfamily protein)
- CES (basic helix-loop-helix (bHLH) DNA-binding superfamily protein)
- CHL (chloroplastic lipocalin)
- CLE25 (CLAVATA3/ESR-RELATED 25)
- DAG2 (Dof-type zinc finger DNA-binding family protein)
- DAL1 (E3 Ubiquitin ligase family protein)
- DDF1 (Integrase-type DNA-binding superfamily protein)
- ddf2 (Integrase-type DNA-binding superfamily protein)
- DEG15 (protease-like protein)
- EEL (Basic-leucine zipper (bZIP) transcription factor family protein)
- FUS3 (AP2/B3-like transcriptional factor family protein)
- GLB1 (nitrogen regulatory P-II-like protein)
- GRI (Stigma-specific Stig1 family protein)
- HAG1 (histone acetyltransferase of the GNAT family 1)
- HB25 (homeobox protein 25)
- Hrd1A (RING/U-box superfamily protein)
- ICE1 (basic helix-loop-helix (bHLH) DNA-binding superfamily protein)
- J20 (DNAJ-like 20)
- LEC1 (Histone superfamily protein)
- LIL3:1 (Chlorophyll A-B binding family protein)
- LIL3:2 (Chlorophyll A-B binding family protein)
- MOB1-like (Mob1/phocein family protein)
- MYB115 (myb domain protein 115)
- MYB118 (myb domain protein 118)
- MYB62 (myb domain protein 62)
- MYB92 (myb domain protein 92)
- MYB94 (myb domain protein 94)
- MYB96 (myb domain protein 96)
- nMAT1 (Intron maturase, type II family protein)
- NOA1 (P-loop containing nucleoside triphosphate hydrolases superfamily protein)
- NRB4 (mediator of RNA polymerase II transcription subunit 15a-like protein)
- NRP1
- PCC1 (pathogen and circadian controlled 1)
- PDK (pyruvate dehydrogenase kinase)
- PES1 (Esterase/lipase/thioesterase family protein)
- PES2 (Esterase/lipase/thioesterase family protein)
- PMDH1 (peroxisomal NAD-malate dehydrogenase 1)
- PMDH2 (peroxisomal NAD-malate dehydrogenase 2)
- PP2A-2 (protein phosphatase 2A-2)
- PRT6 (proteolysis 6)
- PUB43 (ARM repeat superfamily protein)
- RBL15 (RHOMBOID-like protein 15)
- RFC3
- RGE1 (basic helix-loop-helix (bHLH) DNA-binding superfamily protein)
- RIF10 (polyribonucleotide nucleotidyltransferase)
- SAL1 (SAL1 phosphatase-like protein)
- SAUL1 (senescence-associated E3 ubiquitin ligase 1)
- SOB3 (Putative AT-hook DNA-binding family protein)
- TOR (target of rapamycin)
- TPC1 (two-pore channel 1)
- Tudor1 (TUDOR-SN protein 1)
- Tudor2 (TUDOR-SN protein 2)
- VIP3 (Transducin/WD40 repeat-like superfamily protein)
- WRI4 (Integrase-type DNA-binding superfamily protein)
